# cortical endoplasmic reticulum

Organism: Candida albicans SC5314
Source: Gene Ontology annotations
Aspect: cellular component
Evidence codes: IBA biological aspect of ancestor; IDA direct assay; IEA electronic annotation

A cortical network of highly dynamic tubules that are juxtaposed to the plasma membrane and undergo ring closure and tubule-branching movements.

Genes annotated directly (2):
- TCB1: located in, IDA PMID:36445092
- TCB3: located in, IDA PMID:36445092

Genes annotated directly: located in, IEA (7):
ARE2 CAALFM_C104200CA CAALFM_C208160CA CHO2 ERG11 LRO1 OLE1

Genes annotated directly: is active in, IBA (7):
CAALFM_C107440WA, CAALFM_C600890WA, ICE2, IST2, OBPA, OSH3, SFH5

Further genes annotated to more specific terms (1):
- KAR2 (Hsp70 family ATPase)

Identifier: GO:0032541
Synonyms: cortical ER
Parent terms: is a endoplasmic reticulum tubular network; part of cell cortex
Child terms with annotated genes: cortical endoplasmic reticulum lumen (1)
